# superior periolivary nucleus

Organism: Mus musculus
Source: Enrichr library Allen Brain Atlas
Set type: genes expressed above or below the brain average in a brain structure
Resource: http://www.brain-map.org/

Up-regulated or higher (301):
Ptk6, Col13a1, Cdhr3, Evi2a, Syt15, Zfp511, Fam149b, Allc, Pnpla2, Spaca7, Krt25, LOC390937, Il18rap, OR4C45, Casp8, H1f3, Bhlha9, Slc18a3, Dok2, P2rx3, C3ORF38, Pfkfb2, Lama3, Gtf3c5, Slc28a2,
Siah3, Ano4, Letmd1, Emilin2, Dhrs3, Popdc3, Med31, Mrps35, Tsc22d4, Atp8b1, Pglyrp2, Prokr2, Nme6, Tmed1, Vav1, Trdn, Tprg1, Tafa4, Golim4, Xkr9, Nup42, Klhl24, Accs, Btbd1, Il1rn,
Lsm2, Sgca, Cav1, Col14a1, Stambpl1, Ei24, Mbd3l1, Oma1, C1ql4, B3gnt7, Or11h6, Cox15, Adat2, Enox2, Mto1, Tap1, Fes, Nrg4, Gstm4, Clpb, Gli3, Nmur2, Mlana, Ms4a5, Prss37,
Samd11, Lsm3, Slc2a5, Hspb2, Grin3b, Snx8, Creb3l3, Irak3, Ttn, Colec10, Creb3l1, Adra2b, Fam89b, Lap3, Med20, Slamf7, Clec4a2, Slc7a10, Caskin2, Stc1, Arhgap22, Igf2bp3, Pigh, Wdr46, Mme,
Tfpi2, C8ORF33, Stard9, Asb9, Ankrd49, Agr2, Tfb1m, Col9a1, Glb1l, Ddit4l, Surf6, Slc7a2, Pafah2, Lrsam1, Vac14, Shroom1, Gcnt1, Cdcp2, Ythdf2, Rnaseh2a, Nsun3, Gcgr, Pappa, Gsta3, Topbp1,
Akna, Smpx, Gcsh, Cd79b, Zfp296, Gpn3, Adgrg7, Plaat3, Cr2, Tars1, C11ORF53, Cmtm3, Orc5, Erich1, Il36a, Tsks, Wnt10b, Itpripl1, Mrpl12, Tmem38b, Wnt8b, Hsd3b2, Tmprss3, Dbp, Stk24,
Gsdmd, Itga1, Tmem207, Btk, Gsdme, Efna4, C10ORF76, Agmat, B3galt4, Itgb4, Sptlc3, Diaph3, Tnni1, Spdya, Prune2, Vwa1, Cdx4, Mvk, Nat1, Tasp1, Tmem219, Vars1, Oas1b, Rcbtb2, Lcp1,
Dhdh, Nudt7, Zscan21, Ocm, Styxl1, Hmox1, Fkbp11, Tmem150b, Tmub1, Slc18a1, Samd3, Traip, Scp2, Adamtsl5, Usp37, Arrdc5, Mfsd6l, LOC81691, Itga3, Lgals1, Rwdd2b, Trex2, Hsd17b2, Il1rl1, Galr2,
Ccl28, Lysmd1, Arhgap24, Slc45a3, Spsb2, Lrat, Siae, Snx20, Dpys, Lmo1, Ccs, DEFB116, Sowahd, Muc13, Acoxl, Mmp11, Tmem125, Trim42, Slc16a10, Rab7b, Zcwpw2, Dlgap5, Trem2, Cdv3, Dis3,
Spr, Hunk, Tnfsf14, Rhog, Mcub, Ctdspl, Nup210l, Ttll9, Stk32a, Pgr, Sbno2, Ubr1, Insl5, Klhl15, Adam9, Zfp750, Hoxb9, Hddc2, C10ORF10, P2ry2, Fcer2a, Nod1, ZNF251, Syk, Relb,
Wdr76, Fzd9, Stab1, Rfk, Afm, OR13C8, Myc, Insc, Ctxn2, Shh, Spata16, Cd93, Pum1, Or52b4, Kctd15, Smurf1, Glra4, Krt13, Nhlh1, Flnc, Baiap2l1, Prap1, Nxnl2, Nek5, N4bp2,
Tmprss5, Cln3, Elovl5, Npas3, Hhat, Calcb, Retreg1, Spp1, C15ORF39, Ppl, Rnf151, Icam4, Ung, Gstm3, Cisd2, HLA-A, Rwdd4a, Katnip, Abhd11, Tlcd2, Tinag, Tmigd1, Lgsn, Alkbh4, Plce1,
TPD52L3

Down-regulated or lower (300):
Myod1 Rnf38 Dnaaf4 Smagp Slc52a2 Pcdhga7 Srpx2 Hyal4 Foxf2 Cyld Hacl2 Zfp41 Gipr Rhbdl1 Or4d6 Armc10 Mpdz Usp34 Gpr55 Ddost Zfp865 Psme1 Zfp551 Grip1 Dclre1a
Slc6a19 C6ORF15 Rilpl2 Adam20 Kprp Taf6 Ero1a Drap1 Shmt2 Pck1 Prss57 Ctla4 Hyou1 Snrpd1 Styxl2 Srek1 Sphk2 Or56a3 Slc25a38 Atp6v0a2 Ppp1r11 Adam18 Magee2 Gpr15 Ccdc138
Sycp1 Irak4 Kmt5b Pf4 Tssc4 Xrra1 Dctn4 Zfp641 ZNF280B Api5 Nrarp Nup133 Ptpn5 Csnk2a2 Gtpbp1 Nup155 Nt5c2 Nr2c2 Rnf215 Ergic1 Map3k15 Pdzrn3 Gk Pate2 Il1rapl2
Sh2d7 Ctdsp2 Dnm2 Tnfaip3 Aqp3 Derl3 Tmem179b Ugt2a1 Cpsf7 Timp2 Ap3m2 Bbx Cth Slc2a13 Pnma2 Glce Prpf38b Sap130 Amdhd1 Nop58 Yipf3 C8ORF76 Sema3g Lingo2 Fuca1
Rarg Uba2 Usp29 Sri Ovgp1 Hps1 Hdac4 Pcdhga3 Smurf2 UTP14C Kctd14 Stx5a Pef1 Tollip Jag1 Satl1 Mettl8 Med22 Dnm1 Nhlrc2 Esr2 Kctd20 Krtap15-1 Slc1a6 Pnliprp2
Ddx6 Setdb1 Ttyh3 Fbxl19 Dnajb13 Mtrf1l Zfp668 Vash2 Vhl Srsf9 Mdh1 Ahctf1 Prkg1 LOC102288414 H2ac15 Unc5d Stag3 Fxyd7 Zmym4 Ltbp2 Slc26a7 Qpctl Kdm2a Nt5m Snx33
Syt1 Ifit2 Ngrn Smad2 Uchl5 Pdcd4 Krt34 ZNF597 Alpk3 Ctsg Trim38 Bpnt2 Senp2 Il5 Colgalt1 Slc7a1 C17ORF98 Lyplal1 Trpv1 Frmpd2 C11ORF74 Nudt6 Cyyr1 Myh9 Frat2
Il5ra Arfgap2 Kcne5 Vwc2 Cnpy1 Fap Ajap1 Sele Pcdhga5 Glg1 Ankrd34a Tas1r2 Septin12 Rgs8 Clcn1 Itga11 Nipal2 Ctsf Adcyap1 Ccdc90b Rb1 Spg21 Klf6 Slc5a12 Adamtsl1
Casp7 Nlgn1 Prdm14 Brdt Tmem52 Eif5a C1qb Rpp40 St6galnac5 Sergef Cip2a Rcvrn Srsf6 Rs1 Arl6ip5 Tmem67 Otof Ddx19a Osgep Mdga1 Zfp207 Gpr20 Ganab Stox2 Nop2
Cul1 Man1b1 Hipk4 Setx Slco2a1 Osr2 Fgf3 Sirt4 C11ORF91 Srsf1 Chchd4 Ribc2 Large2 Ss18 Shox2 H2az2 Garin1b Sar1a Rab33a Set Lamb1 Or6a2 Ddx3x Osbpl5 Mea1
Zbtb35 Mpped2 Nalcn Edn1 Dcdc5 Hnrnph3 Kcnk7 Kynu Ier3ip1 Tbc1d8b Mtch1 C3ORF18 Mdc1 Pcmtd2 Etv5 Ctsw Clp1 Ncoa3 Psme3ip1 Zdhhc11 Scin Il20 Prokr1 Stx17 Ssna1
Kat2a Alg3 Spmap2l Themis Pprc1 Lgals2 Aknad1 Gdpd2 Tle6 Ydjc Map3k10 Unc5c Kdm6a CTRB2 Gnai3 Brd2 Tcfl5 Safb Tmtc3 Nlgn3 Ncapg Urm1 Trim45 Fam53c Agbl1
